Structure: mesothoracic pleurosternal muscle cell
Species: Drosophila melanogaster
Database: Alliance of Genome Resources curated wild-type expression
Description: Any muscle cell (FBbt:00005074) that is part of some mesothoracic pleurosternal muscle (FBbt:00058914).
Identifier: FBbt:00003393
Synonyms: furcoentopleural muscle cell
Parent terms: is a indirect flight muscle cell; is a muscle cell of flight control muscle; part of mesothoracic pleurosternal muscle
Child terms with annotated genes: muscle cell of mesothoracic pleurosternal muscle 59 (1)

Genes expressed here (1):
- Mhc (Myosin heavy chain): (adult stage, RNA in situ) PMID:1907912

Further genes annotated to more specific terms (1):
dsx
